endoplasmic reticulum
Homo sapiens, Harmonizome dataset COMPARTMENTS Experimental Protein Localization Evidence Scores

The irregular network of unit membranes, visible only by electron microscopy, that occurs in the cytoplasm of many eukaryotic cells. The membranes form a complex meshwork of tubular channels, which are often expanded into slitlike cavities called cisternae. The ER takes two forms, rough (or granular), with ribosomes adhering to the outer surface, and smooth (with no ribosomes attached). (Gene Ontology, GO_0005783)

Set type: cellular component
Association: protein-cellular component associations by integrating evidence from experimental studies
Measurement: association by data aggregation

Genes (118):
BCAP31, CANX, PDIA3, KTN1, RRBP1, RCN2, LRRC59, HSP90B1, NSDHL, PTPN1, CLGN, LRPAP1, VAPA, VAPB, GBP5, FXYD5, P4HA2, P4HA1, STC2, SEC61B, RTN4, MTDH, CYB5R3, RCN1, CLCC1,
TECR, CCDC47, PFKM, KCTD20, EMD, CALU, CYP51A1, PRKCSH, LPCAT1, SOAT1, HDLBP, LPCAT2, PDIA4, SEMA4D, CES1, SLC16A14, UFL1, PDIA6, SLMAP, EYS, RTN3, FKBP7, PDZD8, FKBP8, LAMC1,
MOSPD2, PPM1D, CYB5B, PTDSS1, RPN1, CDS2, RPN2, SYVN1, UBXN4, ITFG2, MCM3AP, SEC62, SELENOS, PRR11, NOMO1, DNAJC3, CISD2, BAZ1A, PGRMC1, EBP, IER3IP1, PCNX2, CERS2, DNAH14, DNAJB12,
MPDU1, MGST1, FAM234B, SHLD1, TMX1, SCD, CHM, SEC61A1, MESD, MXRA7, STIM1, EBPL, GDAP2, FDFT1, INF2, PREB, SSR1, APOL2, ARL6IP5, SPTLC1, ATP2A1, SLC39A14, GNPTG, PDZK1, DDOST,
ERLIN1, DNAJB11, TMEM214, VRK2, DNAJC1, MAP2K3, FNDC3B, DGAT1, CLPTM1L, ASTE1, PRDX4, ADAMTS10, COL25A1, MANF, DERL1, DERL2, FNDC3A, ASPH
